# angiotensin III signaling pathway via AT1 receptor

Organism: Rattus norvegicus
Source: Rat Genome Database Pathway Ontology annotations
Evidence codes: IMP mutant phenotype

Angiotensin III, like angiotensin II, binds to the type 1 and 2 receptors and triggers downstream signaling pathways. In rats, angiotensin III signaling through the receptor type 1 (AT1) can modulate noradrenergic transmission via phospholipase C activation.

Genes annotated directly (1):
- Agt (angiotensinogen): IMP PMID:11100981

Identifier: PW:0000530
Parent terms: is a angiotensin III signaling pathway
